Organism: Homo sapiens
Source: Gene Ontology annotations
Aspect: molecular function
Evidence codes: IBA biological aspect of ancestor; IDA direct assay; IEA electronic annotation

Genes annotated directly (1):
- AGMAT (agmatinase (putative)): enables, IDA PMID:36543883; IEA; IBA

GO term: guanidinopropionase activity
Catalysis of the reaction: 3-guanidinopropanoate + H2O = beta-alanine + urea.
Identifier: GO:0047972
Parent terms: is a hydrolase activity, acting on carbon-nitrogen (but not peptide) bonds, in linear amidines
